macrocephaly/megalencephaly syndrome, autosomal recessive
Homo sapiens, GenCC gene-disease validity submissions

Identifier: MONDO:0009544

Genes (1):
- TBC1D7 (TBC1 domain family member 7): limited (autosomal recessive, Ambry Genetics); moderate (autosomal recessive, Genomics England PanelApp); strong (autosomal recessive, Labcorp Genetics (formerly Invitae)) PMID:23687350 PMID:24515783; strong (autosomal recessive, PanelApp Australia) PMID:23687350 PMID:24515783
